PD168467
Homo sapiens, Probes & Drugs

Targets (4):
- ACHE (acetylcholinesterase (Yt blood group)): biochemical pActivity 4.8
- BCHE (butyrylcholinesterase): covalent; biochemical pActivity 5.11
- MAOA (monoamine oxidase A): biochemical pActivity 5.1
- MAOB (monoamine oxidase B): biochemical pActivity 5.18
